Organism: Homo sapiens
Source: Enrichr library PheWeb 2019
Set type: genes mapped to variants associated with a trait
Resource: http://pheweb.sph.umich.edu/

Genes (20):
AL445989.1, AMY1C, ARL4D, ATPSCKMT, CLEC16A, CLSTN2, CNOT2, CPNE5, DSCAM, IMMP2L, KCNMB4, PJA1, PRH2, PRR4, PYDC2, RCN1, RP11-9B6.1, SDK1, SUMF1, TTC27

Gene set: Mycoses
